# Mesoaxial polydactyly

Organism: Homo sapiens
Source: DisGeNET, all sources
Class: Anatomical Abnormality

Score 0.1 to 0.3 (9):
- LZTFL1 (leucine zipper transcription factor like 1)
- PDE6D (phosphodiesterase 6D)
- OFD1 (OFD1 centriole and centriolar satellite protein)
- KIAA0753 (KIAA0753)
- TCTN3 (tectonic family member 3)
- TMEM216 (transmembrane protein 216)
- CPLANE1 (ciliogenesis and planar polarity effector complex subunit 1)
- FAM149B1 (family with sequence similarity 149 member B1)
- KIF7 (kinesin family member 7)

UMLS: C1848595
